Organism: Drosophila melanogaster
Source: FlyEnrichr library GO Molecular Function 2018
Set type: genes annotated to a Gene Ontology molecular function

Genes (9):
ASPP, Cdc37, CG6800, chif, gnu, mats, Pdk1, Pgam5, RpLP1

Set: protein kinase activator activity (GO:0030295)
